# Downregulation of ERBB2:ERBB3 signaling

Organism: Homo sapiens
Source: Harmonizome dataset Reactome Pathways 2024
Set type: pathway
Association: protein-pathway associations from curated pathways
Measurement: association by literature curation

Genes (13):
AKT1, AKT2, AKT3, ERBB2, ERBB3, NRG1, NRG2, RNF41, RPS27A, UBA52, UBB, UBC, USP8

Link: https://reactome.org/PathwayBrowser/#/R-HSA-1358803
